# Jackknife Seizures

Organism: Homo sapiens
Source: DisGeNET, all sources
Class: Disease or Syndrome

Score 0.3 or more (6):
- CRH (corticotropin releasing hormone)
- HSD17B4 (hydroxysteroid 17-beta dehydrogenase 4)
- POMC (proopiomelanocortin)
- TSC1 (TSC complex subunit 1)
- TSC2 (TSC complex subunit 2)
- UPB1 (beta-ureidopropionase 1)

UMLS: C0553558
